# NFIB (nuclear factor I B)

Organism: Homo sapiens
Source: ChEA3 tissue library, circulatory
Content: genes co-expressed with the factor in samples of this tissue

Co-expressed genes (300):
TCF4, EPB41L4A, ELK4, NFIA, LCORL, ICE2, ZNF678, STOM, FCHO2, MBTD1, RNF152, ZNF8, NFAT5, PDS5B, PEX26, RUNX1T1, QKI, PHIP, BKGD, EPM2AIP1, ZNF43, PLEKHA1, PCMTD1, LRIG2, ARL5A,
POU2F1, ZC3H11A, ZNF254, YTHDC2, PROX1, ATRX, AFF1, HMBOX1, USF3, DDX17, RAPGEF5, ABI2, ARID1B, SMAD4, GAB3, USP49, ZBTB44, ZNF708, CCNI, AGO3, DDX6, BAZ2B, KALRN, DENND5B, ZKSCAN1,
NUDT3, PIAS1, LRRC37A16P, SCAF11, UBXN7, RFX3, TIA1, MAP3K1, PTEN, ZNF445, NFATC3, PIK3R3, CREB1, ZBTB20, OPHN1, BPTF, NHLRC2, CEP126, NCOR1, TNRC6B, SP1, PANK3, ZMYM2, ZNF486, ZFP14,
AAK1, DCP2, SEMA6A, ABRAXAS1, HAPSTR1, ELMO1, TRIM33, TTC7B, FBXL20, ZNF280D, RBM26, CCSER2, CBR4, ZNF587, SYNJ2BP, CEP68, ARID2, TFPI, DCAF10, LRRC57, FAM241A, BMPR2, ROCK2, KRABD5, RALGAPA2,
CTDSPL2, RREB1, AEBP2, TMOD3, ZNF506, SMAD9, UBN2, MED28, TRIM13, RPS6KA5, GUCY1A1, ZNF431, NPEPPS, GPBP1L1, CNKSR3, DGKH, POGZ, TMEM106B, MTRNR2L8, RNF38, CACUL1, ATAD2B, MAST4, STARD9, ATF7IP,
BTBD3, ZNF718, SYT15, ALG10B, TMEM168, PTPRG, EIF4E3, SFT2D2, MYORG, FNDC3A, CBX5, DENND6A, ZNF347, TACC1, RC3H1, SMAD2, ZYG11B, MBD5, DYRK1A, ZNF100, MYO15B, IREB2, RLIMP1, MRTFB, APCDD1,
C4orf36, ZNF785, SCAI, ZNF791, GUCY1B1, DPP8, CFAP54, LATS1, BTBD7, PPM1D, PHYKPL, FOXN3, SPRY3, DCAF16, INO80D, ZNF37A, ZDHHC21, CASD1, TASOR, TMEM170B, NAALAD2, PTPN4, HOOK3, ITSN2, PCDH17,
LRRC37BP1, WASL, REV3L, ZNF75D, EYS, FXYD6, STRN, RC3H2, TULP4, MEF2C, ARPP19, POU5F2, SLC35A3, COBLL1, KIAA1143, STAU2, ETNK1, TTC28, ELF2, PHACTR2, APOL4, ARL15, PHKB, TBC1D5, ZNF680,
BBX, ARL5B, TRDMT1, CYB5R5, PHC3, ZNF529, ZFP36L1, SOX5, PRKY, KPNA5, CHD7, MIPOL1, MTND4P32, OLFML2A, IRAK4, ZNF562, RPAP2, CD302, ERCC4, LCLAT1, HNRNPRP1, TAOK1, OMG, RAD51D, NUFIP2,
ZNF264, MAPK8, KANSL1L, ATP10B, PFN1P2, ARIH1, MTRNR2L4, NEDD4, ZDHHC15, PCM1, ZNF660, PCCA, NHSL2, MAVS, MRPL42, GATAD1, ZNF546, RBM12B, MTND5P26, SPATA6L, GABPA, APPL1, GMCL1, FGF13, LIMD1,
DBT, ZNF510, NAA16, LRCH3, DNAJB14, CPLANE1, SPATA6, OCLN, ASB3, SOS2, CELF2, NOPCHAP1, CNTLN, CYSLTR1, KLF8, ARHGEF12, IL15, NSD3, SOS1, CSNK1A1, DIP2A, NCBP3, BMS1P1, SBF2, ARHGAP28,
SUGT1, SLCO2A1, NR2C2, FOXO1, ODF2L, NXNL2, AC008072.1, RP3-415N12.1, BLOC1S6, HACE1, PAPOLG, PCDHA4, CLN5, AFDN, LYRM7, ORC4, ZNF292, CTD-2245F17.3, RPP14, WAC, KMT2C, FTO, MSL2, GFOD1, RP11-226E21.4
